Factor: MBD4 (methyl-CpG binding domain 4, DNA glycosylase) (part 4 of 11)
Species: Homo sapiens
Database: GTRD 20.06
Method: at least one ChIP-seq meta-cluster of the factor in the promoter, -1000 to +100 bp from the transcription start site

Bound genes, continued:
RNU6-559P AL390243.1 ENSG00000260537 AC007114.2 GIMAP6 AC064871.2 LIPT1 SF1 MRPL45 GSTA1 PSD AC092611.3 AL356441.1 MSRB1 FCRL3 ENSG00000267699 RNA5SP527 COPS3P1 ENSG00000244560 CSRP1-AS1 TNFSF18 ENSG00000273961 ZNHIT1 SMURF2 ZNF559
ENSG00000257820 MIRLET7E LOC100419092 AL359397.1 ENSG00000259356 SNX7 TMEM215 ENSG00000151067 PRSS16 RAB8B DPP10-AS1 GRAPL TTC32 OS9 RNA5SP508 CFAP97D1 HAND1 CHST1 CPNE3 RBM12 ENSG00000234076 MMP20-AS1 WNT9B ZNF410 CZIB
ENSG00000257718 ENSG00000226230 RNF180 RBM11 NME2 ENHO LPAR1 ENSG00000278997 AC092794.1 SYTL1 AC100801.1 ENSG00000256640 IGHJ6 OSGEPL1-AS1 PGAM5 LINC01554 C15orf40 ENSG00000256351 TRIM17 ENSG00000228236 LOC124900270 PACRG TINCR LINC01014 AL357127.1
PARD3 AC023669.2 TMIGD3 LOC124900177 HMGB4 SLC36A3 ENSG00000231793 ZNF561 CACNA1E ENSG00000228918 SRP14P4 RPL32P37 PRR29 KRTAP9-6 LRGUK PHF24 AC011933.2 LINC02443 ENSG00000230750 ENSG00000260352 LOC124903398 AL358937.1 WWP1-AS1 OVOS2P DNAI1
PRXL2B LMCD1 AC026471.3 MTIF2P1 IGHV3-37 MTCYBP28 ENSG00000233105 GS1-278J22.2 ENSG00000279021 MTCH1 MIR762 SLC30A6-DT AC005229.4 SPIRE2 ENSG00000239544 POU2F1 CNPY4 ENSG00000240338 ENSG00000215840 RNU6-1160P TDRD7 AL731571.1 AC092687.1 XRN2 FERMT2
SCRN1 TAOK2 ENSG00000243822 RYR2 FAM86EP TAPBPL AL451140.1 TMEM170B SLC28A1 RIBC1 ENSG00000267199 ENSG00000249562 TRAJ8 MRPL11 CCT6A LY75 TNFRSF21 PAPSS1 SRSF9 SNORD46 ENSG00000258711 AC100844.1 TRAPPC4 ENSG00000257885 FBXL15
ENSG00000226570 BZW1 LOC124900577 FZD1 LOC124901506 MIR4477A ATP6V0E2-AS1 MTG1 ENSG00000231653 PAWRP1 GUCY1B1 ENSG00000279879 NFS1 AC110058.1 HOXA7 FAM222A POC5 AFG1L ENSG00000260976 STX18-IT1 IBSP ENSG00000279925 HDDC2 OPRD1 DNM1P47
TMEM26 SNAP25 NRAS ZNF133 PICK1 OR4F6 SRBD1 FLVCR2-AS1 AL512380.2 HAAO NEUROG2-AS1 GNGT1 RNF152 RNA5SP340 AC122138.1 TONSL RNA5SP44 DYNLT4 IFI27L2 GSTT4 ENSG00000225240 CLPSL2 ENSG00000254929 CFAP92 RNU6-500P
DNM2 ENSG00000225365 LOC101927237 SIX2 AL512791.1 SPAG7 ENSG00000233263 LOC112268136 GPR15LG AC087672.1 NEMP2 NUDT15 AL357033.3 ENSG00000227009 TUBD1 SPATA1 CELA3B EDN1 IMMT EIF4ENIF1 LINC00654 IGLV1-40 ENSG00000215283 COL2A1 C14orf93
SPO11 UBE4B IL10RA OR7E121P PTTG1 SHF AL592494.2 ENSG00000227817 ENSG00000260774 ACAD11 TNPO2 ITGA8 INO80B VPS16 ENSG00000273272 CCL22 LOC124902096 MYRIP LINC00648 LOC124904671 ASB16-AS1 ZNF572 ARL1 RPSAP63 ZNF230
ENSG00000279487 MIR151B LINC01831 MIR4656 FAM217B AMFR IMPA2 TTC12-DT LINC02289 ENSG00000258893 TRAPPC2 ST3GAL2 TRIP12 ENSG00000260018 AC091849.2 PPP2R2B MIR1302-4 TNNI2 ENSG00000279199 HSD17B1 LINC02175 NOL4L LINC02018 ENSG00000139323 MX2
AL136360.2 ENSG00000244879 MIR4422HG RNU6-4P TMEM70 ENSG00000279771 VASH1 SPRED3 RPS6KA2-IT1 ENSG00000269014 MRPL58 AL445218.1 ACTN1 RPL17P34 SNORD48 HIF1A RIPOR2 LINC02518 TMBIM1 CFAP276 SLC27A1 NRP2 ENSG00000223458 HMGB1P17 CCDC171
ENSG00000276494 PHF6 SMIM10L2A MIR3913-1 LINC01300 ENSG00000255606 ZSWIM4 SAXO1 FSCB ENSG00000279665 ATG5 SNORD10 KLRG1 MSX1 NARS1 SCIN LOC101929130 OR1AB1P NAF1 GPR17 AC129507.3 COL12A1 RNU6-20P REPIN1-AS1 SEZ6L2
AC022098.4 ALDH3A2 CDC20 Z98884.1 LINC01777 RSAD2 AC139887.1 GTF2IP14 ENSG00000256591 ENSG00000227014 ZNF860 MTOR LOC105370941 SMYD4 TXNRD2 LINC01470 THNSL2 PISRT1 ST3GAL1 ENSG00000280089 AC017071.1 IL9R H4C1 MIIP AL157831.2
LOC124900361 ENSG00000244381 FAM50A RNU6-1021P EFNA4-EFNA3 RN7SKP132 ATP2B1 AL645939.4 ENSG00000231762 VPS4A LINC01708 TCN2 UBE3D LINC01179 HSPA1B CLSPN AC080129.1 SERPINF1 SERP2 HTR1E ZNF540 CALM3 AL139246.1 ENSG00000230630 TTYH2
OR14I1 ENSG00000169084 RNU6-1276P ZCWPW1 UBE2J2 AC074050.2 ENSG00000230914 ENSG00000256128 RN7SL635P KRT8P37 CA4 ENSG00000262481 ABCG4 HAS3 LINC01584 ENSG00000218834 MTND4P28 EIF4A1P1 AC093503.2 LAMTOR1 AL358473.1 KIN LINC01205 SYCP2 RNU6-1131P
MAP3K20-AS1 CHCHD4 SNORD56 RNA5SP111 CREB1 PPM1D MUL1 AGPAT5 CDC7 RASL11A MIR4802 CEP164 ENSG00000280414 MINDY1 ENSG00000270766 CYMP-AS1 KRT76 AC011468.5 ENSG00000212952 ENSG00000262420 ETV5 AC007834.1 CD300LB MTF2 GLYCTK
ORAI1 BLTP3A RN7SL127P RNU6-1136P ORMDL3 ENSG00000225935 LOC105373223 SSPN AC021594.2 AL157400.5 AL645941.1 MRPS23 LRRC37A6P TICAM1 C5orf46 LINC02534 LINC01140 ENSG00000232920 ANXA8 LRP11 ENSG00000278406 GABARAPL2 AC078795.3 IFIT2 ZNF792
SESN2 AC068025.1 ENSG00000259924 LOC388282 AC017053.1 ENSG00000251078 SHROOM2 PTGES GNG8 RN7SL481P UBP1 ENSG00000231991 NSF TRBV12-5 CCN1 ZNF596 LINC-PINT RPL17P14 ATL2 AC073314.1 MIR548AB BLVRA POLI OR51T1 ENSG00000146147
SNW1 H1-3 HTATIP2 CABYR HSPA5 ENSG00000267209 ENSG00000233929 AC091564.2 NEK10 DDX39B-AS1 DEPDC1B ENSG00000259238 ENSG00000260165 TRIM50 AC069213.1 ANK2 IFNAR2 LSP1P4 ALKBH3-AS1 INTS13 AC011337.1 ENSG00000255198 KLK4 ENSG00000269763 MTMR9
ENSG00000249278 CMKLR2 AL357314.1 AL157400.3 AC013564.1 OSGIN2 AC055822.1 SPATS2 AC012456.1 RNU6-9 KLHDC8B ENSG00000248705 AC025773.1 KCNG1 RBBP8NL AC008852.1 KIRREL3-AS3 PRKACA KLHL28 RNU4-12P PRPF39 RNU6-75P HAUS1 GPR141 ENSG00000211829
AL355073.1 SUN2 PPFIA1 AC006974.1 RN7SL480P UPK3A CEP72 MIR1208 ASS1P9 AC097639.1 LINC01898 DOCK7 RPL34P20 AC060765.1 MIR5702 ANKRD63 RN7SKP205 WHR1 ENSG00000176183 EDC4 FADD VAV2 MIS18BP1 ENSG00000240180 MIR7849
ENSG00000267140 CD300LG ENSG00000258051 LOC105372990 RNU4-45P LOC100129573 SPINT2 ENSG00000242850 LEFTY1 ENSG00000253330 SKP1 ENSG00000126861 RIN1 EXT1 ENSG00000233383 PIGBOS1 EXOC4 RPS29P23 LINC01689 SLC4A5 AL049569.1 ENSG00000254755 ENSG00000176124 AL049840.4 DNAH1
UTP23 ENSG00000237444 AC032011.1 ENSG00000225333 AC093627.3 SLC4A11 ENSG00000225039 RPL8 ZNF658 UBE2Q1 UNC50 AC004080.4 RPL26P31 CALCP HDAC2 ENSG00000279581 ENSG00000212528 MIR137HG AL355073.2 AP005121.1 ANKHD1-DT UBASH3A MIR3680-1 TBC1D17 ENSG00000227295
HIGD2AP1 ZNF616 RPL30P16 ENSG00000215006 ENSG00000267321 RNU6-781P CTDSPL2 GFPT1 SIRAL2 CYB561 C3orf62 RASD1 AL161793.1 AL357568.2 ENSG00000256725 CCR3 AC112721.2 LINC01089 AC040914.1 BIRC7 DTX3L ENSG00000154874 KRT1 ENSG00000213091 ENSG00000259059
CECR2 AC068189.1 RWDD3-DT ENSG00000279549 BNIP3P42 ZNF549 ENSG00000235088 ENSG00000267173 DUT LINC02141 ENSG00000253133 ENSG00000257954 ENSG00000225185 FGD5 SSH2 ENSG00000250038 ENSG00000277583 ANKK1 GRAMD4 NOP2 NIFKP8 LOC101928708 OSMR ENSG00000258967 ATP2B2-IT1
SAP30-DT SMIM12 LOC105373496 AREL1 PXDC1 LGI4 JAKMIP2-AS1 STAT4 NXF1 ENSG00000277752 AL008626.1 DPY19L2P3 TRIM33 ZBTB26 ATAD5 PLA2G4B ZNF620 AAGAB ENSG00000276706 AC011500.3 AP001107.3 MTMR2 AP002893.1 CD200R1L AP1AR
MIR4522 ENSG00000230847 RRP8 OIP5 ACP5 SNORA48 NEXN-AS1 AC068599.1 ENSG00000254255 HOXB2 CCDC61 AL583852.1 PCED1A TRCR1 LINC02681 FRMD6 HEATR3 KIF14 ADAMTS16 TAMM41 AC009812.1 ENSG00000213987 KNL1 TRA2B CTSD
ENSG00000241743 BHLHE23 DEMA1 ST3GAL4 ENSG00000253481 EFNA3 ENSG00000224012 ZNF252P-AS1 CMPK1P2 RNU6-560P GAS6 BPIFB4 NREP ANKRD36 ENSG00000279852 SHH IL4R CDAN1 AC090651.1 ESAM-AS1 AC009403.2 ITPRIPL2 AC024575.1 ZKSCAN3 TRIM11
ENSG00000280073 ENSG00000259239 HSP90AB5P ENSG00000236124 SPTSSB DAW1 CD3E ENSG00000279551 AL133320.2 UBE2I CCL28 NBDY ENSG00000248996 GRM7-AS3 NEU4 TECPR1 WDR45 ELK3 RPL17P35 ETFA H1-1 SNIP1 CBFB MIR7851 CARHSP1
ZC3H10 MIR4666A LYST RNA5SP106 GABARAP LGALS9 CHCHD7 NFATC2 B3GNTL1P1 EOLA1-DT PMEPA1 ENSG00000254065 LOC124900638 CDIP1 VAT1 RNU1-1 AC004449.1 AC027277.2 LOC284788 ENSG00000280077 IL26 NBPF9 LINC02464 HMGB1P39 DDO
RPL26P6 DDX10 ARRDC1-AS1 RPS2P46 ENSG00000228453 SMPDL3A DDX5 P2RX4 AC005920.1 FREM2 RNU6-1046P AC005332.1 LINC00305 ENSG00000232508 MTND2P5 SOX18 KAZALD1-DT ENSG00000272387 ADAMTS9 WFIKKN2 ENSG00000267312 ENSG00000268336 FMO6P CELF1 AP000477.1
ZNF221 RPS15AP20 MRGPRG APBA3 MST1R LOC441239 ENSG00000283251 IL15 ENSG00000256661 HEG1 HROB LOC124902439 HMGB1P34 POPDC2 EIF1AY RAB8A LOC101928924 COL9A3 RAB42 TARS3 FAM66C USP6NL APEH TRAJ24 CXCR5
ENSG00000240435 CEBPD ARTN ENSG00000227195 ATP2C2 ENSG00000248278 L3MBTL4-AS1 DPEP1 TUBBP6 RN7SL519P RNU11-2P CD22 ENSG00000248374 ENSG00000230444 MIR27A RNU6-1097P AC084116.2 AP1S1 ENSG00000220730 C9orf57 SNRPG MAST3 PRLHR AL355990.2 ENSG00000257137
PES1P2 LOC122455340 GLIDR PLCG1-AS1 BCLAF1 ENSG00000263366 PI4K2A ENSG00000280107 PSMA2P3 ENSG00000255145 PCYT1A LDHAL6B PIGC ENSG00000223869 CDK5R1 ENSG00000257558 OSTC ESYT2 LOC100421465 GALK2 SNHG12 ENSG00000244642 ENSG00000278895 LRRC75A CENPS-CORT
ZNF302 AL031600.3 RNU6-728P CRNKL1 ENSG00000276067 DNAH14 BCKDK RNA5SP319 ADAM8 TMEM41B IGLJ5 ZNF19 MIR3660 RPL19P11 HERC4 RCAN1 SPINT1-AS1 OR2J3 MAP4K1 ENSG00000257355 PRICKLE4 ENSG00000268015 ABCC13 TPCN2 ENSG00000216331
LOC124902727 MIR4288 ENSG00000267550 ENSG00000276057 RRAS RNU6-1265P DNAJC5G FBXO41 TRIM69 AC119427.1 ENSG00000258537 KCTD18 RNLS C20orf203 MATN2 LPAR6 XDH ENSG00000228242 PDE3A PABPC5 INKA2-AS1 FAM110B PRKAB1 AC120024.1 RN7SL601P
ENSG00000224448 LINC01730 ENSG00000250922 LOC105369911 ENSG00000279520 ENSG00000241636 CD109-AS1 RNU6-523P SLC25A43 ZC3H8 NAA38 MED27 ENSG00000256044 AL136376.1 APOL1 MCRIP1 AL031848.1 DNAJC22 COX6CP5 GABRA2 CPNE9 MAEL BLOC1S5 THBS4-AS1 CCT7
ARSG TEX48 AC007655.1 SPIN1 UIMC1 VN1R96P DYRK3-AS1 ENSG00000266520 EXOSC8 ENSG00000243781 PVALEF BAIAP2 CLDND2 SYT14 ENSG00000248539 MRPS24 ENSG00000213653 AC135507.1 SACK1A-AS1 AL353708.1 GNPDA1 ENSG00000267383 DNAJC5 MTOR-AS1 LONRF2
TMPRSS4 CST9 RNU6-479P ARSA ENSG00000237174 KLRK1 PCDH9 ENSG00000236750 GGT5 LY6H PPP1R3E RNA5SP482 DDX19A LOC105376440 LRP2BP-AS1 YAF2 ENSG00000273331 CXorf58 LOC100421259 ENSG00000226853 LY6G5C ATIC LOC105370781 ENSG00000266036 PLA2G3
CEACAM18 SAMMSON AP001626.1 RN7SL370P GYG1P1 ENSG00000236053 DAXX AL160313.1 AL117332.1 GAPDH ENSG00000240960 TCP11 AL390294.1 ENSG00000259054 EIF5A2 ILK SNORA50C FER1L5 ENSG00000277913 IRAK1 C9orf152 RNU2-25P ANXA3 ZNF770 ELP1
TBX15 TFCP2 ZNF782 LOC100507053 ZNF443 LINC02608 AC003101.2 PLAG1 MT-TM VIP AC119396.1 TMEM183AP6 AL512366.1 OR52A4P ENSG00000255280 AL078612.1 MAPK3 ENSG00000163602 CLDN10 RNA5SP50 RIMOC1 ENSG00000185168 KRT18P67 ENSG00000242529 ENSG00000271018
ENSG00000266955 FAM20C ADRB2 ENSG00000249057 CISTR LINC01989 RNU6-1227P C5AR1 MS4A6E XPA FAM135A ENSG00000260815 ENSG00000230084 DCAF17 MCU NUDT5 AC087393.2 ZFP62 RN7SKP57 AL590666.3 ENSG00000229723 ENSG00000234961 RNA5SP259 LOC124904544 RN7SL771P
ENSG00000213594 ADPRH LINC00661 ACMSD ENSG00000275359 LPCAT3 UBXN11 VXN HCAR1 CALD1 DYNLT2B FAM3C LOC124901168 IGF2BP2-AS1 CCDC120 COG7 RPS24P17 SNORD66 RN7SL567P IFT81 ENSG00000259257 EXOC7 HOXA5 LOC154449 AC010913.1
ANKRD13D THAP5 NCBP1 ENSG00000231622 ENSG00000267178 TRIM37 SNAPC2 LOC124902694 WNT11 APAF1 STMN3 CDC14B ANKRD61 TPTE2P7 ENSG00000229163 AC105105.1 UBIAD1 RMP24 MARS1 C4orf17 LINC02122 GARRE1 SMPD1 KCNU1 IRGM
EIF6 CEACAM16-AS1 IDUA JTB LINC00939 TINAGL1 AC093159.1 KCNH6 SMYD1 RNU6-1338P OR52B5P WAS ENSG00000259275 ENSG00000250847 AC020551.1 PPP1R2 SCARF1 AC090409.1 CLNS1A AC096996.2 ENSG00000236779 ENSG00000279419 ENSG00000258077 VMA21 RPL5P24
HSPA13 SLTM PREX1 C6orf62 LINC01093 RNU4ATAC18P CLEC11A ENSG00000236848 UQCR11 KRTAP19-3 LINC02848 MINAR2 ENSG00000274269 KCTD7 SLC30A4 RPGRIP1L AC104574.2 ENSG00000248925 MED15 SAP130 COLEC12 EXD1 MRPS30-DT MTHFD1P1 AC008966.2
ARHGEF9 BSG CD27-AS1 TRAM2 AMPD2 ENSG00000251279 HSPD1 ZC3HC1 TNFRSF10A-DT RPL32P32 ENSG00000273432 LOC105375992 LLGL2 SLC12A8 LOC105375638 C18orf54 LOC124908058 LARP4B ATAT1 ENSG00000228007 LINC01133 SERPINB8 PLEK C2orf92 LOC105378066
AL365203.2 LRP6 SPATA2L IL7 CTNNA1 ENSG00000271248 ENSG00000273129 SLC2A6 AMMECR1 ENSG00000234513 LINC03133 H2AC12 AL162258.2 ARPC3 AL162408.1 DLEC1 TRABD-AS1 GPSM1 PHB2 STKLD1 TRBV23OR9-2 MBLAC2 AC009464.1 ENSG00000228283 DYNC1LI2
SLC1A1 FBXO31 MIR4778 MBIP ENSG00000231728 ENSG00000251276 REXO5 TAOK1 FKBP3 RICTOR TCHP FANK1-AS1 WIPF1 TMEM135 SYT8 AL358334.3 CNOT11 LIN7C TMEM87A ENSG00000253650 NOP9 CYSRT1 CFAP100 COPS5P2 ZSWIM8
INSIG1-DT NDST4 LINC00566 AL359792.1 ENSG00000250762 LINC02014 ENSG00000274930 WDCP RPL31P25 AC074257.1 PRIMPOL LOC102723566 MTND1P26 ANLN ENSG00000256925 CFAP65 MIR3646 ENSG00000283133 NPAT IL38 AL136304.1 FBXL19 KRTAP12-2 DENND6B PTK2
UQCC5 ETV1 RNF5 COL6A6 LKAAEAR1 ENSG00000105889 ENSG00000264538 DNAJA3 SMIM9 EXOSC2 TSNARE1 CUL3 RNU6-1125P ENSG00000224367 HCCS-DT PHAF1 SMARCA4 ZNF426 DONSON GPR3 MIR3978 AC114488.3 ENSG00000213332 ZNF808 DHX15
CBX3 KCNJ9 UBE2V2P4 PHLDA3 LAD1 MIR103B2 RPS6P19 LEMD3 GALNT7-DT SNORA68 RNU6-89P ENSG00000211491 INTS8 KCTD11 SPIB RIMKLA ENSG00000231004 RNA5SP438 AC136424.2 LDOC1 CREB5 CYTH4 ARHGEF6 SP1 ENSG00000272407
ENSG00000276576 ENSG00000265469 HMGB3P29 ENSG00000184220 ENSG00000269139 ENSG00000235060 ENSG00000280318 ENSG00000260549 TLR7 ENSG00000183055 AL136307.1 ENSG00000270710 SALL4P1 NSMCE1 RN7SKP127 C8orf82 ENSG00000228613 CMTM3 ISG20 TOR1AIP2 ENSG00000237054 ENSG00000278773 SIDT2 ENSG00000255188 MGST3
DNAI4 RPL4P6 GTF3C6P3 CDC6 ENSG00000251187 FASTKD5 ENSG00000226432 TRIM55 RCBTB2 PGM5P2 NAGA ZNF771 AC025430.1 H3C4 MIR4733HG NCAPG NR2E3 LINC00705 NR4A1 GOT2P6 OR51B5 ENSG00000174840 MLLT3 ENSG00000278330 CDYL-AS1
FAM168A LINC01327 TRIM63 ENSG00000228492 AC003991.1 TRAF3IP2-AS1 ENSG00000271105 AC012485.1 RAMAC SMS CTF2P AC015726.2 DENND10 ENSG00000252537 ENSG00000279875 AL033381.2 AKR7A2 CR1L ENSG00000232218 RNU7-70P NKX2-3 AP001970.1 TSTD1 TCEANC2 MEIS3
LOC124904890 CST3 ARID3B IAPP MILIP MSANTD2 FAM91A1 HSPA2 GPR107 PCDHGB1 AC005746.3 KLHL9 COL11A2 CACTIN-AS1 AL162511.1 RNY4P24 POGLUT3 LOC100505985 ENSG00000275157 ENSG00000223429 PPP3CA AC006148.1 MIR496 ALDH6A1 HM13-IT1
HS3ST1 LINC02454 AP000769.2 SNORD55 ENSG00000255427 CDC123 ENSG00000247903 MIR6069 MCIDAS RPL37A-DT DUSP2 KCNC3 KLF2 RNA5SP432 KIAA1549L PARS2 ENSG00000257341 SCAND3-AS1 TSPYL1 ENSG00000224579 RN7SKP105 RNA5SP238 TIPARP ARHGAP22 PRAF2
LINC02271 CHRNA6 TRAPPC2B CARD8-AS1 ENSG00000178503 CCNB2 ENSG00000280061 SMIM7 GPR84 ARHGEF12 STIM2 ENSG00000272662 LINC01152 LINC01972 DUSP5 USP34-DT ENSG00000225442 NRSN2-AS1 CAPN8 LCE2B PAIP1 EIF2AK3-DT SCTR ENSG00000255169 ENSG00000258691
ENSG00000196741 RPS6KA5 AL512506.1 ENSG00000242307 RNU1-64P AC243972.1 LCE6A TMEM114 ENSG00000244036 RAD9B TASL SNAI3-AS1 HDAC1 PRDM10 AC087623.1 ZFP69 ATXN7 ENSG00000223401 KCNK1 CAGE1 PPT2-EGFL8 RPL23AP79 KNSTRN MIR7159 RAB35
ENSG00000243403 ENSG00000224408 NCKAP5-AS2 HOXC-AS2 DORIP1 ERO1A AC007566.1 AZIN1 ENSG00000272523 ABCA15P ENSG00000234219 POLR2J4 ENSG00000224134 DYNLRB1 HERC2P3 EHD4-AS1 RPS20P9 SEBOX AMER3 AC135050.5 SH2D1A HTR3A GBP3 FMC1 ABR
ANO8 BOLA2P2 ENSG00000280530 LINC01547 LINC01696 MIR4451 ARHGAP19-SLIT1 MTATP6P14 ENSG00000258012 RADX EIF3I ENSG00000186369 Z93930.2 CYP7A1 CGB7 HIVEP2 MYBL2 MIR100HG ENSG00000145979 AL358215.2 ST6GALNAC6-1 MOSMO MIR6507 MED25 ENSG00000250853
FRY SLC66A1LP RBMS3-AS3 KAZALD1 AC011726.2 ZSCAN16-AS1 DNASE2 CPS1 LOC105372969 ENSG00000253493 ENSG00000275348 DOCK11P1 AC022447.1 IRAK3 MTIF3 DENND5B ENSG00000248794 AC010333.3 HMGB3P15 ENSG00000232855 DHX32 RPS9P4 FBXL19-AS1 LINC02997 BCL2L13
AP003900.1 AC008440.3 ENSG00000226886 AC091962.1 BCL11A ENSG00000233352 MIR6830 MPPED2 PLEKHA3 ENSG00000225850 VPS13D ENSG00000227718 TTC9 RNU6-617P LINC01732 RNU6-1286P ENSG00000275645 LOC124900402 ENSG00000259799 RAPGEF6 AC016405.1 RN7SL737P TMPRSS6 ENSG00000254800 ARFGAP2
SPTBN4 MMEL1 LINC00523 TUB AP001160.3 AC060766.6 AP001628.1 SPIN2B MLPH HNRNPCP3 ENSG00000235303 NAPSB RN7SL688P AC020978.4 TIMM21 RHOT1 NOLC1 SCARNA22 ENSG00000229922 STXBP5 SLURP1 OR4C7P ENSG00000232610 RANBP17 BCL9
AC104012.1 PTENP1-AS TRIB3 HTR1A PRSS35 SCFD1 ENSG00000254182 AP1G1 APOH PCDHB1-AS1 INF2 CRCT1 SULT1C2 U62317.1 SLC6A20 ENSG00000271298 CEMIP AC004869.2 GLG1 GID4 AC011901.1 ENSG00000260443 RPPH1-3P ENSG00000258776 ENSG00000267733
SH3GL3 ENSG00000226054 LMO1 AASDHPPT HSD17B7P2 AC012640.1 HMGN1P33 MIR4762 WSCD1 ENSG00000246560 LINC01516 NEURL3 REN TRAPPC9 LINC03126 ANKRD11P1 PRAC1 ENSG00000261144 HTR1B CATSPERE ENSG00000237259 RALB GPR166P KRT8P41 AC110285.6
CSNK2A2 SSB LETR1 IL22 ENSG00000261717 MOBP ITPRIPL1 RNU6-841P PSMB5 TSPAN13 MIR4533 AC114928.1 RPL13P10 RNU6-1305P EN2-DT RNU2-21P AC010761.6 RNY1P10 ENSG00000237754 RPL3L MRPL50 CLDN9 RNU6-1233P PKD1L1 KLHL33
LINC01745 AC067956.1 BRAF PYY AC090971.1 BCDIN3D-AS1 AC024028.1 LAMC2 AC011815.1 ENSG00000226440 BOD1L1 ADISSP ENSG00000226767 AC074029.3 SPINK5 ENSG00000243024 ENSG00000258806 DDX11L5 SUGCT-AS1 ENSG00000228432 DDRGK1 AL133467.2 LINC00242 MTFR1 ENSG00000279187
RIPOR3-AS1 GPR75 ENSG00000273049 DUSP4 CORIN-AS1 B4GALNT1 SNORD45A BRWD3 AC005789.1 ZBTB7C-AS2 SERPINB10 EZH2 LYPD3 ENSG00000257275 ANKRD62 PTPN14 UQCRFS1-DT KRTAP4-8 RN7SKP50 ENSG00000182621 ATXN2-AS AC106730.1 CEP19 RN7SKP181 ENSG00000228065
SIX4 CRELD2 MARCHF10-DT ENSG00000236327 NXF5 AC132825.3 PLEKHG4 MTRES1 KCNN1 LINC00626 RNU6-450P ENSG00000248909 DHX34 UTP3 ENPP7 FBXO48 RN7SKP38 HPN ENSG00000254791 GABRA5 SLC22A17 BLOC1S4 TMX3 ENSG00000259786 VRK3
RNVU1-31 LMTK1 RNU7-3P COPG2 FOXG1 ARHGDIB CITED4 ENSG00000219085 EEIG1 POLE4P1 TMEM45A PSMD8P1 MIR4253 ENSG00000225355 AL807752.2 ENSG00000279704 ARHGEF39 ENSG00000229017 AL135960.1 MLC1 DTX1 RRAGAP1 ENSG00000261431 CFAP20 ENSG00000232903
AL050343.2 RPL7AP6 MAML2 AC136475.5 ENSG00000230185 ELOC ENSG00000229220 ENSG00000233367 IFT54 AL358790.1 RABGGTA AC005703.4 TOP2A AC012170.3 LINC02658 ENSG00000236478 TVP23C-CDRT4 CPEB4 PHYHIP KATNB1 AL109976.1 UBTFL9 CCSAP ZIC2 CFAP161
LINC02210-CRHR1 SURF6 NPY MIR4462 ANKRD46 WRAP73 AC245014.1 RANBP3 RFX4 SPECC1L ENSG00000262831 SLC35A3 AC023824.1 ENSG00000246095 ENSG00000232675 RUMY1 AP000864.1 SRP14-DT TSR2 ATP1B3 ENSG00000278929 NEK8 ENSG00000266120 HDAC8 NBPF1
ENSG00000260724 ENSG00000224482 GEMIN7 ATPAF2 WHSC1L2P DHX29 GPBAR1 AC107375.1 THUMPD3-AS1 ASL LAMB1 GSG1 BANP ENSG00000214265 BNIP3P15 ENSG00000280082 AC011586.1 RNY4P25 ZDHHC8BP ENSG00000272762 TRAFD1 HMGB3P22 RN7SL20P RRP1 FANCE
MIR6826 ENSG00000226229 ENSG00000280158 TMEM216 ERG GLYATL2 DPYD DCAF13 PTGR2 ENSG00000275656 ENSG00000271919 LINC00283 ENSG00000233528 ENSG00000237499 BET1 THG1L PPP1R2C SNRPEP8 TTC38 EAPP CCDC192 AC005342.1 PPIAP64 LINC01686 ENSG00000227118
PPP1R14B-AS1 HMGN1P14 BCKDHA KRT18P41 ATP5MK ENSG00000226912 COLEC11 TATDN2 VSIG2 NOCT KRT14 AL592295.4 ENSG00000225762 TEX56P LINC02104 ENSG00000279048 LTN1 WTAPP1 LINC02741 ENSG00000216687 TOMM7 CDKN2B FEM1A LOC124900277 ENSG00000271400
ENSG00000227271 AF111169.2 RNF157-AS1 ENSG00000279104 GPR33 EPHB1 ENSG00000228380 OR10G6 DUSP3 CLYBL PLOD1 AARS1 AQP11 GIMAP5 ETV3 SCARNA17 ZNF813 CD164 RHOB SOCS6 GPS2 NHSL2 AC112220.3 TRPM6 AC148477.2
CDC14A SELENON LOC124904986 MIR5188 RNU6ATAC11P AL139420.2 PTOV1-AS1 ENSG00000281192 LOC105375844 TUBG1 CPLX2 NAA30 CCDC63 ENSG00000224732 AC004477.3 INTS12 RN7SL517P BHLHE40-AS1 VHL FGFBP2 ST6GALNAC6 CILK1 UBE2D1 DMC1 LINC00645
AL645608.5 AC012368.1 ENSG00000257062 ENSG00000250629 ENSG00000251680 ENSG00000253666 ENSG00000254088 ENSG00000223812 MAPK6-DT EFNA2 ZC3HAV1 ATP1A1-AS1 SLFNL1 ENSG00000223595 ENSG00000253269 LINC02056 AP002807.1 ENG TRAF3 FAU ENSG00000236060 VPS51 LRBA-AS1 AC026991.1 MIR3150BHG
ENSG00000249352 DNASE2B ENSG00000267658 RAB27A TRA2A ACTR2 ENSG00000261369 ENSG00000279691 MTND5P20 EML4-AS1 CNPY2 CAPN13 ENSG00000279189 TMEM11 BPIFC STPG4 OSM HS2ST1 CLEC4OP ACTR3 RNF212B ENSG00000275071 IGSF5 ENSG00000278922 RPS11P5
AL161640.1 AC090155.1 RN7SL397P MPDZ BRCC3 STAG3L4 GPR153 MIR3135A E2F4 AC034213.1 ENSG00000244283 RNU6-774P TOE1 AL359258.2 LINC03234 ENSG00000267001 MTHFD2P7 ZNF772 ADGRG3 IGLV2-11 AL355482.2 HSD17B1-AS1 ENSG00000226747 ENSG00000212541 RNU4-39P
ZNF714 AL365273.1 ENSG00000280137 ENSG00000254348 RN7SL66P CSNK1G2 AKR1C8 AC011611.2 VPS35L TFAP2E-AS1 AC090415.2 NAA50 ENTPD5 ENSG00000111671 MYZAP ENSG00000215177 TMPOP2 DNAJC27 AJUBA LINC01843 SUFU ITLN1 ENSG00000272660 TRBJ2-5 FGF14-AS2
MTCO1P15 LINC02665 B3GNT9 COQ8B CCDC6 REV3L FAIM SCAMP4 ENSG00000280310 DNASE1L3 PMFBP1 ACP7 CCT6B AC105914.2 RTBDN-AS1 SEMA6D AREG BARX2 GTSF1L MAN1A2 LOC100129554 SNORA80E KRT4 ABCC12 MRPL49P1
ENSG00000236592 RNU6-834P ROPN1B DQX1 CHST9 ENSG00000227702 ATP7B ZDHHC7 NPY2R LINC02200 HASPIN VDAC1 DBIL5P NEK9 AC008878.4 LOC124900296 ENSG00000231699 SLC36A2 HAUS8 ZMAT3 AL356966.1 ITPR1-DT ENSG00000233058 SEMA4B RN7SKP235
AGO4 AC023509.3 ADIG ENSG00000254333 TEX55 CFAP299 AC008734.2 RNU6-1209P ENSG00000247199 CLCN6 HCFC1-AS1 EMP3 SPARCL1 SYCN AC100872.2 CATSPERB KRT19P6 ENSG00000213877 TLL2 MS4A8 ENSG00000271048 AL008721.2 AC003084.1 KRT19P2 VSTM4
TRAJ28 ITIH2 ZNF517 AC051619.4 CC2D1B AACSP1 GATD1-DT ELAVL1 LINC02548 ENSG00000224553 ENSG00000234265 SVIL ENSG00000280323 AC010327.5 RLIM KIAA0319L TST FMC1-LUC7L2 AC022400.2 RNU1-104P AC246680.1 CYBB ATP6V1E2 ENSG00000235043 AC118755.1
AC004584.3 AP003306.2 ANKS4B RNFT1-DT RPS15AP34 RNU4-2 FAM225B ENSG00000280177 GIMAP7 TTC23L ZKSCAN2 AC005005.3 RFC5 ENSG00000258677 LINC02434 SELENBP1 CLCF1 IGLVI-70 ERAS ENSG00000224535 PARD6A DDX11 LOC105372435 SF3A3 PKP4-AS1
PDK1 AL354824.1 REL-DT FRAS1 ENSG00000274817 ENSG00000271511 RNA5SP244 FZD2 ARHGAP29 AC044849.1 ZNF525 TMEM129 IFT88 ENSG00000232352 FEN1 RPS7 U6 MIS18A TRBV22-1 AC010834.1 ADRA1A RNU6-727P PPIEL ENSG00000233821 RAD17P1
NCKIPSD INTS5 AP003174.2 YWHAG ENSG00000259630 ENSG00000271662 RAB32 ENSG00000255966 ZFP90 TTC7B-AS1 HACD1 MIR193BHG MTRF1 BARD1 ENSG00000276673 FAM193B AC020765.2 TPD52 B3GAT1-DT MIR190B GADD45G CDCA2 MIR454 ENSG00000260101 RNU6-117P
LGALS12 AC010139.1 ENSG00000270532 AZI2 ENSG00000215900 SEMA3F-AS1 LOC105374041 FYB1 KCTD12 NDUFB7 HMGB1P35 TRIM22 MYO15A SNX13 RNU6-469P CSNK1G3 GMNC AC012615.5 AKAP2 RPSAP29 UGT2B10 FOXQ1 AC009133.4 HES1 SEPTIN2P1
ACVR2B-AS1 ENSG00000173366 AC018437.2 ENSG00000248785 ENSG00000238123 DEAF1 SLC17A3 ENSG00000274903 FLYWCH2 LINC00922 WIPI2 ENSG00000276089 MIR149 ARHGAP26 ENSG00000270753 ZNF785 DERA LY86 RNU6-8 ZNF366 OR5H6 LZTR1 LRP1 LOC100420765 RBL1
MIR4448 MIR4295 ENSG00000237398 OR52K2 SERTAD2 LINC00689 NOS1AP LOC124903031 TXNL1P1 TRMT44 ENSG00000224680 CCDC28A-AS1 IWS1 ENSG00000248503 AK7 ARRDC5 RELB HDGF GRK6 FARS2 ENSG00000231711 AL359918.2 TMEM161B-DT LOC107986837 LINC01359
ENPP7P10 MYPN ENSG00000240006 AC127496.6 THNSL1 MBL1P METTL4 RNU6-478P LINC00052 MBNL2 ENSG00000255149 GAPDHP16 TRPC7-AS1 CYTH3 CPTP RNA5SP492 ZNF670-ZNF695 ENSG00000268744 RPL9P13 CCDC92B ENSG00000280014 RPL12P25 LINC01483 ENSG00000235102 ENSG00000251229
CLCN4 LINC02090 ENSG00000213050 AC005523.1 SUN3 RNF139 LOC101929494 MIR5707 PNKP HSBP1 LHX1 AL359715.3 SNORA9 LYPLA2 AL354977.2 LOC101928796 DIO3OS LOC105374088 RASSF5 ENSG00000231150 RPS6KA4 SNAPIN LINC02029 MAGEB4 DBP
HEBP1 PLAGL2 LRRC8C-DT MRC2 IRGQ ENSG00000262518 LOC124900562 NR3C2 ENSG00000279246 ENSG00000258680 LPIN2 AC008906.2 DIPK2B SIT1 ENSG00000248015 STIM1 ENSG00000261832 NR5A2 ENSG00000221990 MIRLET7F1 POPDC1-AS1 RPL24 AOC3 CCDC125 BOLL
AC078882.1 LINS1 LOC124900552 AL138885.2 AC010336.1 NCR3LG1 TLCD4-RWDD3 AC127002.2 MIR548AG1 PLEKHF2 LTK AP003071.1 BRD7 MIR6828 PLPP4 GSX2 TSKU-AS1 CHST2 ENOX2 H2BC12 HCG9 TRAV14DV4 ZMIZ1 ACAT2 ENSG00000227203
LOC101929566 AC106028.2 ENSG00000274845 BOD1L2 MND1 AC005999.1 PON3 ENSG00000224920 AC008543.3 CCNP RAB3IL1 ENSG00000234699 DCAF5 RNU7-160P ATG4B CLSTN2 ENSG00000245330 AC006159.1 ENSG00000255727 ENSG00000224758 ENSG00000232422 MT-TC EPAS1 RTN4RL2 SH2D5
ENSG00000281344 ARL5C ENSG00000223398 ZNF254 RPS15P7 SMCP PGAP2 LOC105379340 AC005614.1 HEXA-AS1 CFAP418 UBAC1 ZNF638 SMC3 UQCRHL MIR6810 ENSG00000279908 PRICKLE2 RNU2-54P RSU1 BCL2A1 BCAS2 ENSG00000279376 ENSG00000278863 LINC02873
MIR585 MIR3591 ENSG00000228323 AC090360.1 INE1 SFRP2 SLC6A8 RLBP1 ENSG00000223485 PHACTR4 DTD2 ENSG00000279884 FLG-AS1 ENSG00000248101 AC090630.1 BASP1-AS1 PRMT5 TMEM143 DYNLT1 PAM16 PLA2G4E CTXND1 AL034548.1 ADGRV1 UBL7
SLC17A2 GRIK1-AS3 AC091917.2 LEF1-AS1 AC000035.1 LINC01526 GAPDHS DDX10P2 COPS4 DHPS ELOB CIRBP-AS1 ADCK1 EIF1 ENSG00000232624 FHAD1 SUN1 RETNLB RPL14P1 SULF1 ADGRF5 AL110503.1 CALU RNU6-1111P DOCK9
EMP2 ENSG00000234928 GPER1 CALML3 LNC-LBCS MIR30C1 CDC37L1 CIDEC RNU6-1294P RNU6-283P RPL22L1 C10orf67 PLA2G4D ORMDL2 ENSG00000258380 ARHGAP25 ZHX3 ENSG00000242176 DAPP1 ZNF646 AP001189.5 GGTA1 KCNJ10 LOC124902453 AC011471.2
PINX1 ENSG00000280167 ENSG00000249270 ENSG00000281641 SNAI2 SHISAL2A ENSG00000262302 RNU6-1312P AC008764.5 COPS8 SPRYD4 RPF1 ENSG00000223657 ENSG00000225652 ENSG00000283010 TWSG1 RNA5SP180 FHIP1B EEF1GP7 TRGV9 ENSG00000264589 FAM240A CABLES2 POLR3A SNORD60
TBC1D8B GTF2A1 UBE2M PPP2R3A MED15P6 ENSG00000273046 ENSG00000255339 ENSG00000125899 CRIP1P1 CDK5RAP3 DERL3 ENSG00000253553 ENSG00000234556 TBC1D20 GRID1 RMC1 APEX2 UBXN4 CNRIP1 DUSP19 PLG MIR4686 ENSG00000250609 CMKLR1 TSPAN15
AC010883.1 SNTN C22orf23 ENSG00000259490 ENSG00000279860 RNU6-1020P ENSG00000254270 ENSG00000236439 ZNF281 CSAD CDYL WASHC3 UNC45B SORCS1 GPR199P AC005486.1 ENSG00000238275 MIRLET7IHG SKP2 AC007285.2 NECTIN2 CLEC3B NAT14 ENSG00000249981 ENSG00000280340
MIR3681HG MT-ATP6 ENSG00000215179 AP1M1 ZNF30 RNVU1-14 SHTN1 AC068790.6 TMEM51-AS2 ENSG00000244627 AC007403.1 PCK1 AC009093.2 AC079910.1 CAPSL LOC105379109 RPL36A-HNRNPH2 HHIP-AS1 TAF12 NKIRAS2 HSPB8 ENSG00000219302 CNST RASSF1 ENSG00000272053
CNOT7 BRCC3P1 ZNF77 NXPH3 B4GALT4 IGF1 RALBP1 KANK1-AS1 NEU1 ENSG00000242387 GNL3 AC025442.1 PPP5C ENSG00000213003 ADAP2 AC026356.2 SLC6A15 KRT80 GNG4 CXCR6 NEUROG2 AL353803.2 ZNF747 SNORD105B ZNF276-AS1
AC083843.2 COPG1 EXTL1 ENSG00000276868 HPD NIP7 ALPL MROH5 AP000355.1 AL392172.1 ENSG00000279061 COQ9 DBNDD2 PER3 RPL6P3 CNTROB ENSG00000277072 ENSG00000257135 LYSMD4 LINC01116 HBZP1 RANBP6 C4BPA TBC1D22B ENSG00000225632
SAMD9L ZNF248 CPNE8 ENSG00000283176 AGFG2 H1-5 ENSG00000215838 IGHV3-32 EEF1A1P45 ZBTB38 ENSG00000280440 AL133163.2 LINC00861 TXN LOC124900433 MIR7702 DYRK2 ENSG00000235084 SLC67A1-AS LSM3 UPP2 KCNC2 ENSG00000266969 MAX RNU6-723P
NMRAL2P GSS PCNX4-DT NFIX ENSG00000253921 RPL21P27 SHISA4 DNAJC16 MEIS1 TRAJ7 RNU6-922P ENSG00000272410 ENSG00000258764 ENSG00000227666 AC116634.1 ENSG00000255760 ENSG00000216285 ENSG00000251999 ATP6V0E1P1 RNU6-923P ENSG00000205424 RNU6-784P LYSMD3 CFAP46 LRP5
MIR5583-1 AC016831.1 ENSG00000258130 ENSG00000272911 TMPRSS15 GPR158 LOC105371090 HS6ST1 AC009630.3 HNF1B AC018521.4 HP1BP3 LINC01619 RACK1P3 LOC124904813 RPS6P17 MIF RN7SKP206 LHFPL7 SEL1L2 SERPINB1 TBCC CKLF-CMTM1 H2AC16 AC131956.2
RNU6-1311P CCDC47 AC134772.1 RACK1P1 AL096803.4 PI3 NCOA7 TRIM67 SEMA6B C1RL AL137784.2 FPGT-TNNI3K MID1 AL158211.4 ENSG00000280603 ZNF282 DOK7 ANKRD13C ENSG00000269637 ENSG00000245768 LINC02961 ENSG00000249240 LOC101927557 TTC5 AC104695.4
AC092068.2 AL031280.1 RNY3P1 MIR5787 MT-TL2 AC012065.1 YBX2 SPECC1L-ADORA2A GJA5 AL512413.1 INTS10 YWHAE MIR4530 GKAP1 UQCR10 PTPRO ENSG00000257599 TSPEAR-AS1 MIR153-2 HOXA10-HOXA9 ENPP4 LINC01111 AC064874.1 HMGCR AQP7
LINC00974 CKAP4 AC008655.2 ATG2A ENSG00000259665 ISLR DTYMK RN7SL209P TMPRSS11A AL354984.2 NAE1 ENSG00000203441 COL9A1 ENSG00000269352 ENSG00000282870 RNU5E-10P KRT18P12 MTM1 ASPN AL031056.2 AC037486.1 RNU6-571P ARF1 MIR100 GPX4
